Organism: Homo sapiens
Source: DISEASES (Jensen lab), knowledge channel; confidence from 1 to 5

Genes annotated directly (1):
- TWNK (twinkle mtDNA helicase): confidence 5, MedlinePlus

Term: mitochondrial DNA depletion syndrome 7
A mitochondrial DNA depletion syndrome that is characterized by progressive ataxia, hypotonia, hyporeflexia, athetosis and sensory impairment and has material basis in autosomal recessive homozygous or compound heterozygous mutation in the C10ORF2 gene, which encodes the twinkle and twinky proteins, on chromosome 10q24.
Identifier: DOID:0080126
Synonyms: infantile onset spinocerebellar ataxia; IOSCA; mitochondrial DNA depletion syndrome 7 (hepatocerebral type); MITOCHONDRIAL HEPATOPATHY; MTDPS7; OHAHA syndrome
Parent terms: is a autosomal recessive cerebellar ataxia; is a Mitochondrial DNA Depletion Syndrome, Hepatocerebral Form, Autosomal Recessive
